Organism: Sus scrofa
Source: Gene Ontology annotations
Aspect: biological process
Evidence codes: IEA electronic annotation

Genes annotated directly: involved in, IEA (7):
ATM, FBXO4, HNRNPA1, PARN, POT1, PTGES3, TNKS

GO term: positive regulation of telomere maintenance via telomerase
Any process that activates or increases the frequency, rate or extent of the addition of telomeric repeats by telomerase.
Identifier: GO:0032212
Synonyms: up regulation of telomere maintenance via telomerase activity; up-regulation of telomere maintenance via telomerase activity; upregulation of telomere maintenance via telomerase activity
Parent terms: is a regulation of telomere maintenance via telomerase; is a positive regulation of telomere maintenance via telomere lengthening; is a positive regulation of DNA biosynthetic process
Regulates: positively regulates telomere maintenance via telomerase
